Organism: Drosophila melanogaster
Source: FlyEnrichr library GO Biological Process 2018
Set type: genes annotated to a Gene Ontology biological process

Genes (30):
Art1, Art2, Art3, Art4, Art6, Art7, Art8, Art9, ash1, Caf1-55, CG10909, CG32152, CG4565, csul, E(z), esc, Fib, gpp, Hmt4-20, LKRSDH, Ntmt, Ptip, Set2, Set8, Smyd5,
SmydA-8, Su(var)3-9, Su(z)12, trr, trx

Gene list: histone methylation (GO:0016571)
